Ceroid lipofuscinosis neuronal 6
Homo sapiens, Enrichr library Rare Diseases GeneRIF Gene Lists

Set type: genes associated with a disease
Resource: https://www.ncbi.nlm.nih.gov/gene/about-generif

Genes (25):
- TPP1 (tripeptidyl peptidase 1)
- CERS1 (ceramide synthase 1)
- PSEN1 (presenilin 1)
- SNCA (synuclein alpha)
- HEXB (hexosaminidase subunit beta)
- RPS6KB1 (ribosomal protein S6 kinase B1)
- PSAP (prosaposin)
- MFSD8 (major facilitator superfamily domain containing 8)
- CLN6 (CLN6 transmembrane ER protein)
- GRN (granulin precursor)
- SOD2 (superoxide dismutase 2)
- TARDBP (TAR DNA binding protein)
- KCTD7 (potassium channel tetramerization domain containing 7)
- CTSD (cathepsin D)
- TRPM1 (transient receptor potential cation channel subfamily M member 1)
- CLN9 (ceroid-lipofuscinosis, neuronal 9)
- SPG11 (SPG11 vesicle trafficking associated, spatacsin)
- DNAJC5 (DnaJ heat shock protein family (Hsp40) member C5)
- CLN3 (CLN3 lysosomal/endosomal transmembrane protein, battenin)
- PPT1 (palmitoyl-protein thioesterase 1)
- SORT1 (sortilin 1)
- CLN5 (CLN5 lysosomal BMP synthase)
- CTSF (cathepsin F)
- CLN8 (CLN8 transmembrane ER and ERGIC protein)
- SCARB2 (scavenger receptor class B member 2)
